Organism: Mus musculus
Source: miEAA, NPInter mature

microRNAs (23):
- mmu-miR-467g
- mmu-miR-338-3p
- mmu-miR-297b-3p
- mmu-miR-181d-5p
- mmu-miR-297a-3p
- mmu-miR-21a-3p
- mmu-miR-466b-3p
- mmu-miR-33-3p
- mmu-miR-466c-3p
- mmu-miR-465c-3p
- mmu-miR-466e-3p
- mmu-miR-377-3p
- mmu-miR-425-3p
- mmu-miR-465a-3p
- mmu-miR-181a-5p
- mmu-miR-466d-3p
- mmu-miR-181c-5p
- mmu-miR-489-3p
- mmu-miR-6240
- mmu-miR-297c-3p
- mmu-miR-181b-5p
- mmu-miR-465b-3p
- mmu-miR-466a-3p

microRNA set: Man2a1
